Organism: Homo sapiens
Source: miEAA, NPInter mature

microRNAs (1):
hsa-miR-363-5p

microRNA set: TMEM30C
